# heme transmembrane transport

Organism: Danio rerio
Source: Gene Ontology annotations
Aspect: biological process
Evidence codes: IEA electronic annotation

The process in which heme, any compound of iron complexed in a porphyrin (tetrapyrrole) ring, is transported from one side of a membrane to the other by means of some agent such as a transporter or pore.

Genes annotated directly (2):
- abcb6b (ATP binding cassette subfamily B member 6 (LAN blood group) b): involved in, IEA
- abcb6a (ATP binding cassette subfamily B member 6 (LAN blood group) a): involved in, IEA

Identifier: GO:0035351
Synonyms: heme membrane transport
Parent terms: is a heme transport; is a iron ion transmembrane transport
